# Paget disease of bone

Organism: Homo sapiens
Source: DISEASES (Jensen lab), experiments channel; confidence from 1 to 5

A bone formation disease that has material basis in hyperactive osteoclast which results in abnormal osteoblast bone formation located in skull, located in pelvis, located in vertebral column, located in set of limbs.

Genes annotated directly: confidence 1, TIGA (9):
CSF1, RIN3, CNOT4, NUP205, STMP1, SLC13A4, LGMN, SLC24A4, RELCH

Genes annotated directly: confidence 2, TIGA (15):
CCDC3, DCSTAMP, DPYS, EPS8L3, GOLGA6A, GSTM3, GSTM5, ISLR2, LOXL1, MCM10, OPTN, PML, RIMS2, STOML1, TNFRSF11A

Identifier: DOID:5408
Synonyms: osseous Paget's disease; osteitis deformans; Paget's bone disease; Paget's disease of bone; Paget disease, bone; Paget disease of bone, familial
Parent terms: is a hyperostosis
